# NTN4

Organism: Homo sapiens
Source: miEAA, NPInter mature

microRNAs (18):
hsa-miR-1248 hsa-miR-125b-2-3p hsa-miR-1305 hsa-miR-143-3p hsa-miR-147a hsa-miR-197-3p hsa-miR-222-3p hsa-miR-329-3p hsa-miR-342-3p hsa-miR-34a-3p hsa-miR-34c-3p hsa-miR-362-3p hsa-miR-377-3p hsa-miR-421 hsa-miR-4274 hsa-miR-449a hsa-miR-449b-3p hsa-miR-512-3p
